Compound: BLU-9931
Species: Homo sapiens
Database: Probes & Drugs

Targets (10):
- CYP2C9 (cytochrome P450 family 2 subfamily C member 9): biochemical pActivity 6.05
- FGFR4 (fibroblast growth factor receptor 4): inhibitor; covalent; biochemical pActivity 8.52; cellular pActivity 7.9
- FGFR2 (fibroblast growth factor receptor 2): inhibitor; covalent; biochemical pActivity 6.31; cellular pActivity 5.48
- FGFR1 (fibroblast growth factor receptor 1): inhibitor; covalent; biochemical pActivity 6.23; cellular pActivity 5.37
- CYP3A4 (cytochrome P450 family 3 subfamily A member 4): biochemical pActivity 5.52
- CYP2C19 (cytochrome P450 family 2 subfamily C member 19): biochemical pActivity 5.77
- FGFR3 (fibroblast growth factor receptor 3): inhibitor; covalent; biochemical pActivity 6.82; cellular pActivity 5.65
- CYP2D6 (cytochrome P450 family 2 subfamily D member 6 (gene/pseudogene)): biochemical pActivity 4.9
- CSF1R (colony stimulating factor 1 receptor): biochemical pActivity 5.96
- CYP1A2 (cytochrome P450 family 1 subfamily A member 2): biochemical pActivity 4.8
